# KEGG_MEDICUS_REFERENCE_LYSOSOMAL_ENZYME_LE_TRAFFICKING_FROM_ER_TO_GOLGI_AND_RETRIEVAL_OF_CLN8

Organism: Homo sapiens
Source: MSigDB 2026.2.Hs, KEGG MEDICUS pathways

Pathway Definition from KEGG: LE(ER)+(CLN6+CLN8) == COPII+SAR1 -> LE(Golgi)+CLN8 == COPI+ARF1 -> CLN8(ER). Lysosomal enzyme (LE) trafficking from ER-to-Golgi and retrieval of CLN8. Pathway ID: N02013. Pathway type: Reference. Pathway class: nt06550 Lysosome biogenesis.

Members (23):
COPA, CLN6, SEC24B, CLN8, SEC24D, SAR1B, SAR1A, COPG1, COPZ1, COPB1, ARF1, ARCN1, SEC24A, SEC13, SEC23B, COPZ2, SEC31A, SEC24C, SEC23A, SEC31B, COPG2, COPB2, COPE

Exact source: N02013
